Gene set: LINC01054
Species: Homo sapiens
Database: Enrichr library lncHUB lncRNA Co-Expression
Set type: genes whose expression correlates most with the named gene across public RNA-seq samples
Resource: https://amp.pharm.mssm.edu/lnchub/

Genes (100):
- ADGRD1 (adhesion G protein-coupled receptor D1)
- ADI1 (acireductone dioxygenase 1)
- ANAPC7 (anaphase promoting complex subunit 7)
- ARHGEF10 (Rho guanine nucleotide exchange factor 10)
- ASCL1 (achaete-scute family bHLH transcription factor 1)
- ATG101 (autophagy related 101)
- ATP2A2 (ATPase sarcoplasmic/endoplasmic reticulum Ca2+ transporting 2)
- C17orf58 (chromosome 17 open reading frame 58)
- C1QA (complement C1q A chain)
- C1QB (complement C1q B chain)
- C1QTNF2 (C1q and TNF related 2)
- CALCA (calcitonin related polypeptide alpha)
- CCDC80 (coiled-coil domain containing 80)
- CD14 (CD14 molecule)
- CD209 (CD209 molecule)
- CD248 (CD248 molecule)
- CDK4 (cyclin dependent kinase 4)
- CHRD (chordin)
- CIROZ (ciliated left-right organizer protein containing ZP-N domains)
- CLEC3B (C-type lectin domain family 3 member B)
- CLEC4G (C-type lectin domain family 4 member G)
- CMKLR1 (chemerin chemokine-like receptor 1)
- CNBD1 (cyclic nucleotide binding domain containing 1)
- CT45A1 (cancer/testis antigen family 45 member A1)
- CT45A10 (cancer/testis antigen family 45 member A10)
- CT45A2 (cancer/testis antigen family 45 member A2)
- CT45A3 (cancer/testis antigen family 45 member A3)
- CT45A5 (cancer/testis antigen family 45 member A5)
- CT45A6 (cancer/testis antigen family 45 member A6)
- CT45A7 (cancer/testis antigen family 45 member A7)
- CT45A8 (cancer/testis antigen family 45 member A8)
- CT45A9 (cancer/testis antigen family 45 member A9)
- DCN (decorin)
- DDX54 (DEAD-box helicase 54)
- EMILIN2 (elastin microfibril interfacer 2)
- ENPP6 (ectonucleotide pyrophosphatase/phosphodiesterase 6)
- EXOSC7 (exosome component 7)
- F13A1 (coagulation factor XIII A chain)
- FAM180B (family with sequence similarity 180 member B)
- FAM216A (family with sequence similarity 216 member A)
- FBN1 (fibrillin 1)
- FEZF1 (FEZ family zinc finger 1)
- FOLR2 (folate receptor beta)
- FRG2 (FSHD region gene 2)
- FRG2B (FSHD region gene 2 family member B)
- FSTL1 (follistatin like 1)
- GFY (golgi associated olfactory signaling regulator)
- GINS2 (GINS complex subunit 2)
- GLIPR1L2 (GLIPR1 like 2)
- GLRA4 (glycine receptor alpha 4 (pseudogene))
- GPC6 (glypican 6)
- GPN3 (GPN-loop GTPase 3)
- H2BC1 (H2B clustered histone 1)
- HTRA3 (HtrA serine peptidase 3)
- IL26 (interleukin 26)
- KATNA1 (katanin catalytic subunit A1)
- KLK12 (kallikrein related peptidase 12)
- LMX1A (LIM homeobox transcription factor 1 alpha)
- LYVE1 (lymphatic vessel endothelial hyaluronan receptor 1)
- MARCO (macrophage receptor with collagenous structure)
- MEDAG (mesenteric estrogen dependent adipogenesis)
- MOV10L1 (Mov10 like RNA helicase 1)
- MS4A13 (membrane spanning 4-domains A13)
- MS4A4A (membrane spanning 4-domains A4A)
- MTMR7 (myotubularin related protein 7)
- MYH15 (myosin heavy chain 15)
- MYRFL (myelin regulatory factor like)
- NAV3 (neuron navigator 3)
- NDUFA12 (NADH:ubiquinone oxidoreductase subunit A12)
- NEUROD6 (neuronal differentiation 6)
- NEUROG3 (neurogenin 3)
- NKX1-2 (NK1 homeobox 2)
- PDCL2 (phosducin like 2)
- PRSS53 (serine protease 53)
- PTX3 (pentraxin 3)
- RAB32 (RAB32, member RAS oncogene family)
- RAX (retina and anterior neural fold homeobox)
- RBAK-RBAKDN (RBAK-RBAKDN readthrough)
- REPS1 (RALBP1 associated Eps domain containing 1)
- RITA1 (RBPJ interacting and tubulin associated 1)
- RNASE1 (ribonuclease A family member 1, pancreatic)
- RPTOR (regulatory associated protein of MTOR complex 1)
- SGCG (sarcoglycan gamma)
- SLC8B1 (solute carrier family 8 member B1)
- SNRPF (small nuclear ribonucleoprotein polypeptide F)
- SPATA24 (spermatogenesis associated 24)
- SSX2 (SSX family member 2)
- SSX2B (SSX family member 2B)
- SSX7 (SSX family member 7)
- TCF21 (transcription factor 21)
- TCHP (trichoplein keratin filament binding)
- THPO (thrombopoietin)
- TMC2 (transmembrane channel like 2)
- TNXB (tenascin XB)
- TPCN1 (two pore segment channel 1)
- UBE2N (ubiquitin conjugating enzyme E2 N)
- VIT (vitrin)
- VPS29 (VPS29 retromer complex component)
- WNT10B (Wnt family member 10B)
- ZFP42 (ZFP42 zinc finger protein)
